Christianson syndrome
Danio rerio, Alliance of Genome Resources disease annotations

A syndromic X-linked intellectual disability characterized by microcephaly, impaired ocular movements, progressive severe global developmental delay, developmental regression, hypotonia, abnormal movements, and early-onset seizures of variable types that has material basis in mutation in hemizygous mutation in the SLC9A6 gene on chromosome Xq26.

Identifier: DOID:0060825
Synonyms: Angelman syndrome-like; Christianson type of X-linked syndromic intellectual developmental disorder; Mental Retardation, Microcephaly, Epilepsy, and Ataxia Syndrome; MRXSCH; syndromic X-linked intellectual developmental disorder, Christianson type; syndromic X-linked mental retardation, Christianson type
Parent terms: is a syndromic X-linked intellectual disability; is a X-linked dominant disease; is a microcephaly; is a ocular motility disease; is a epilepsy; is a Ataxia
Evidence codes: IEA electronic annotation

Associated genes (2):
- slc9a6b (solute carrier family 9 member 6b): implicated via orthology, IEA based on SLC9A6 (Hsa), Slc9a6 (Mmu)
- slc9a6a (solute carrier family 9 member A6a): implicated via orthology, IEA based on SLC9A6 (Hsa), Slc9a6 (Mmu)
